# wrinkled skin

Organism: Mus musculus
Source: Mouse Genome Informatics, Mammalian Phenotype annotations of single-gene genotypes

irregular folds and/or indentations on the skin

Genes whose perturbation gives this phenotype (37):
- pn (pugnose): pn/pn
- Mut1231: Mut1231/Mut1231<+>
- Foxn1 (forkhead box N1): Foxn1<nu-2J>/Foxn1<nu-2J>
- Mocs2 (molybdenum cofactor synthesis 2): Mocs2<tm1(KOMP)Vlcg>/Mocs2<tm1(KOMP)Vlcg> PMID:27138983
- St14 (suppression of tumorigenicity 14 (colon carcinoma)): St14<tm1Bug>/St14<tm1Bug> PMID:12032844
- Dsg4 (desmoglein 4): Dsg4<lah-J>/Dsg4<lah-J> PMID:10839719
- Cbs (cystathionine beta-synthase): Cbs<tm1Unc>/Cbs<tm1Unc> PMID:15386278
- Ass1 (argininosuccinate synthetase 1): Ass1<fold>/Ass1<fold>; Ass1<fold>/Ass1<fold> PMID:20724589
- Sp6 (trans-acting transcription factor 6): Sp6<tm1.1Ibmm>/Sp6<tm1.1Ibmm> PMID:18297738
- Plagl1 (pleiomorphic adenoma gene-like 1): Plagl1<tm1Jour>/Plagl1<+> PMID:17084362; Plagl1<Gt(OST181461)Lex>/Plagl1<+> PMID:20167925; Plagl1<Gt(OST181461)Lex>/Plagl1<Gt(OST181461)Lex> PMID:20167925
- Cstza: Cstza/Cstza<+>
- Jup (junction plakoglobin): Jup<tm1.1Chen>/Jup<tm1.1Chen> PMID:25705887
- Zdhhc13 (zinc finger, DHHC domain containing 13): Zdhhc13<skc4>/Zdhhc13<skc4> PMID:20548961
- Pnpla1 (patatin-like phospholipase domain containing 1): Pnpla1<tm1.1Fpwr>/Pnpla1<tm1.1Fpwr> PMID:27751867
- En1 (engrailed 1): En1<tm1Alj>/En1<tm1Alj> PMID:7925010
- Myo5b (myosin VB): Myo5b<tm1a(KOMP)Wtsi>/Myo5b<tm1a(KOMP)Wtsi> PMID:26201991
- Sgk3 (serum/glucocorticoid regulated kinase 3): Sgk3<fz-fy>/Sgk3<fz-fy>
- snthr2: snthr2/snthr2 PMID:15541636
- Kcnj1 (potassium inwardly-rectifying channel, subfamily J, member 1): Kcnj1<tm1Ges>/Kcnj1<tm1Ges> PMID:12122007
- Scd1 (stearoyl-Coenzyme A desaturase 1): Scd1<ab-Xyk>/Scd1<ab-Xyk> PMID:15278437
- Cldn1 (claudin 1): Cldn1<tm1Sts>/Cldn1<tm1Sts> PMID:11889141
- Cask (calcium/calmodulin dependent serine protein kinase): Cask<Tg(Bnlf1)1Wln>/Cask<Tg(Bnlf1)1Wln> PMID:8494785
- Segd: Segd/Segd<+>
- Gsdma3 (gasdermin A3): Gsdma3<Dfl>/Gsdma3<+> PMID:12164921; Gsdma3<Bsk>/Gsdma3<+>; Gsdma3<Bsk>/Gsdma3<Bsk>; 4 more
- Trp63 (transformation related protein 63): Trp63<tm2.2Elrf>/Trp63<+> PMID:24449888
- Cyp4f39 (cytochrome P450, family 4, subfamily f, polypeptide 39): Cyp4f39<em1Akih>/Cyp4f39<em1Akih> PMID:31356814
- Hr (Hr, lysine demethylase and nuclear receptor corepressor): Hr<bldy>/Hr<bldy>; Hr<rhsl>/Hr<rhsl> PMID:15955095; Hr<tm1Cct>/Hr<tm1Cct> PMID:15280217; 14 more
- Asprv1 (aspartic peptidase, retroviral-like 1): Asprv1<tm1Tmts>/Asprv1<tm1Tmts> PMID:16837463
- Otc (ornithine transcarbamylase): Otc<spf-ash>/Y PMID:3162766; Otc<spf>/Y PMID:5727; Otc<spf>/Y PMID:8750014; 1 more
- Tgm1 (transglutaminase 1, K polypeptide): Tgm1<tm1Kfyn>/Tgm1<tm1Kfyn> PMID:9448282
- Frl (furloss): Frl<a>/Frl<+> PMID:6863894; Frl<b>/Frl<+> PMID:6863894; Frl<c>/Frl<+> PMID:6863894
- Mybl1 (Myb proto-oncogene like 1): Mybl1<tm1Epr>/Mybl1<tm1Epr> PMID:9109487
- Shby: Shby/Shby<+>; Shby<2H>/Shby<+>
- Gba1 (glucosylceramidase beta 1): Gba1<tm1Rlp>/Gba1<tm1Rlp> PMID:9482915; Gba1<tm2Rlp>/Gba1<tm2Rlp> PMID:9482915; Gba1<tm1Ggb>/Gba1<tm1Ggb> PMID:14578207; 2 more
- snthr: snthr/snthr PMID:15541636
- Cldn7 (claudin 7): Cldn7<tm1Yche>/Cldn7<tm1Yche> PMID:19759267
- Zfp750 (zinc finger protein 750): Zfp750<tm1b(EUCOMM)Wtsi>/Zfp750<tm1b(EUCOMM)Wtsi> PMID:37115925

Identifier: MP:0001211
Parent terms: is a abnormal skin appearance
